Phenotype: increased number of converged replication forks
Species: Schizosaccharomyces pombe
Database: PomBase single-locus phenotype annotations
Description: A cell phenotype in which a cell contains a larger number of sites where replication forks have converged than normal. Additional converged forks are usually detected at sites that are normally replicated unidirectionally.
Identifier: FYPO:0003926
Synonyms: increased converged forks; increased number of converged replication forks during vegetative growth
Parent terms: is a abnormal vegetative cell phenotype

Genes whose perturbation gives this phenotype (1):
- pfh1 (DNA repair and recombination protein): pfh1+ (wild_type, Knockdown, gel electrophoresis) PMID:22426534
